# sarcoplasm

Organism: Macaca mulatta
Source: Gene Ontology annotations
Aspect: cellular component
Evidence codes: IBA biological aspect of ancestor; IEA electronic annotation; ISS sequence or structural similarity

The cytoplasm of a muscle cell; includes the sarcoplasmic reticulum.

Genes annotated directly (4):
- GSN (gelsolin): located in, IEA
- MB (myoglobin): is active in, IBA | located in, IEA
- NOL3 (nucleolar protein 3): located in, IEA
- SPOCK1 (SPARC (osteonectin), cwcv and kazal like domains proteoglycan 1): located in, ISS

Further genes annotated to more specific terms (54):
ATP2A2, H6PD, DHRS7C, SYNE1, ITPR2, JPH2, POMT1, JPH4, HSP90B1, HAX1, A0A5F8APL3, CALU, ITPR1, SLC30A7, JPH3, S100A1, MRLN, ASPH, NOS1, SRL, KLHL41, TMEM38B, THBS4, A0A1D5R8D2, RYR1,
BAG5, REEP5, FSD2, CASQ1, ANK1, MTMR12, DMPK, F6ZX97, RYR2, CASQ2, ATP2A3, JSRP1, ATP2A1, RASD1, CACNA2D1, THBS1, CALR, SYNE2, AKAP6, FKBP1B, PLN, COL6A1, TMEM38A, XDH, CMYA5,
FKBP1A, JPH1, GSTM4, RYR3

Identifier: GO:0016528
Parent terms: is a cytoplasm
Child terms with annotated genes: sarcoplasmic reticulum (54); junctional membrane complex (8)
